Disease: Churg-Strauss syndrome
Species: Homo sapiens
Database: Alliance of Genome Resources disease annotations
Description: A vasculitits that is systemic vasculitis realized as blood vessel inflammation and has symptom asthma along with hay fever, rash and gastrointestinal bleeding.
Identifier: DOID:3049
Synonyms: allergic angiitis; Allergic Angiitis and Granulomatosis; Allergic Granulomatosis; allergic granulomatosis angiitis; Allergic Granulomatous and Angiitis; Allergic Granulomatous Angiitis
Parent terms: is a Granuloma; is a Anti-Neutrophil Cytoplasmic Antibody-Associated Vasculitis
Evidence codes: IDA direct assay; IEP expression pattern

Associated genes (6):
- GDNF (glial cell derived neurotrophic factor): marker, IEP PMID:9853108
- GFRA1 (GDNF family receptor alpha 1): marker, IEP PMID:9853108
- CCL26 (C-C motif chemokine ligand 26): marker, IEP PMID:21266446
- STAT3 (signal transducer and activator of transcription 3): marker, IEP PMID:22772323
- IL5 (interleukin 5): marker, IEP PMID:22772323
- VTN (vitronectin): implicated, IDA PMID:12126637
